Set: Endoplasmic reticulum
Organism: Homo sapiens
Source: Harmonizome dataset CM4AI U2OS Cell Map Protein Localization Assemblies
Set type: biological term
Association: protein-biological term associations from integrated AP-MS interactions and IF imaging
Measurement: association by data aggregation
The irregular network of unit membranes, visible only by electron microscopy, that occurs in the cytoplasm of many eukaryotic cells. The membranes form a complex meshwork of tubular channels, which are often expanded into slitlike cavities called cisternae. The ER takes two forms, rough (or granular), with ribosomes adhering to the outer surface, and smooth (with no ribosomes attached). (Gene Ontology, GO_0005783)

Genes (98):
- PGRMC1 (progesterone receptor membrane component 1)
- ATL2 (atlastin GTPase 2)
- SEC63 (SEC63 protein translocation regulator)
- SLC39A7 (solute carrier family 39 member 7)
- UFL1 (UFM1 specific ligase 1)
- MMP1 (matrix metallopeptidase 1)
- CALU (calumenin)
- CHMP2A (charged multivesicular body protein 2A)
- C6orf47 (chromosome 6 open reading frame 47)
- PREB (prolactin regulatory element binding)
- CANX (calnexin)
- VAPB (VAMP associated protein B and C)
- REEP4 (receptor accessory protein 4)
- TTC39B (tetratricopeptide repeat domain 39B)
- SLC7A8 (solute carrier family 7 member 8)
- C11orf58 (chromosome 11 open reading frame 58)
- LRRC59 (leucine rich repeat containing 59)
- PDIA4 (protein disulfide isomerase family A member 4)
- STT3B (STT3 oligosaccharyltransferase complex catalytic subunit B)
- CYP51A1 (cytochrome P450 family 51 subfamily A member 1)
- PTPN1 (protein tyrosine phosphatase non-receptor type 1)
- SCARF2 (scavenger receptor class F member 2)
- CYFIP2 (cytoplasmic FMR1 interacting protein 2)
- LOXL1 (lysyl oxidase like 1)
- HSP90B1 (heat shock protein 90 beta family member 1)
- P4HA2 (prolyl 4-hydroxylase subunit alpha 2)
- EDEM3 (ER degradation enhancing alpha-mannosidase like protein 3)
- CSGALNACT2 (chondroitin sulfate N-acetylgalactosaminyltransferase 2)
- FDFT1 (farnesyl-diphosphate farnesyltransferase 1)
- CPAMD8 (C3 and PZP like alpha-2-macroglobulin domain containing 8)
- RCN1 (reticulocalbin 1)
- ASPH (aspartate beta-hydroxylase)
- SGPL1 (sphingosine-1-phosphate lyase 1)
- C1orf198 (chromosome 1 open reading frame 198)
- YIF1A (Yip1 interacting factor homolog A, membrane trafficking protein)
- FNDC3B (fibronectin type III domain containing 3B)
- CALR (calreticulin)
- GNPTG (N-acetylglucosamine-1-phosphate transferase subunit gamma)
- TMX1 (thioredoxin related transmembrane protein 1)
- MOGS (mannosyl-oligosaccharide glucosidase)
- SARAF (store-operated calcium entry associated regulatory factor)
- BNIP1 (BCL2 interacting protein 1)
- FAM234B (family with sequence similarity 234 member B)
- CYB5B (cytochrome b5 type B)
- LRRN2 (leucine rich repeat neuronal 2)
- ZSCAN21 (zinc finger and SCAN domain containing 21)
- GCG (glucagon)
- MXRA7 (matrix remodeling associated 7)
- BCAP31 (B cell receptor associated protein 31)
- RHBDD1 (rhomboid domain containing 1)
- SYVN1 (synoviolin 1)
- NSDHL (NAD(P) dependent 3-beta-hydroxysteroid dehydrogenase NSDHL)
- SMAP2 (small ArfGAP2)
- ELOVL5 (ELOVL fatty acid elongase 5)
- DGAT1 (diacylglycerol O-acyltransferase 1)
- TACC1 (transforming acidic coiled-coil containing protein 1)
- AMFR (autocrine motility factor receptor)
- DDOST (dolichyl-diphosphooligosaccharide--protein glycosyltransferase non-catalytic subunit)
- KCTD20 (potassium channel tetramerization domain containing 20)
- HM13 (histocompatibility minor 13)
- SOAT1 (sterol O-acyltransferase 1)
- VAPA (VAMP associated protein A)
- ESYT1 (extended synaptotagmin 1)
- DERL2 (derlin 2)
- TMCC3 (transmembrane and coiled-coil domain family 3)
- RETREG2 (reticulophagy regulator family member 2)
- TOR1AIP2 (torsin 1A interacting protein 2)
- POGLUT1 (protein O-glucosyltransferase 1)
- DDRGK1 (DDRGK domain containing 1)
- REEP5 (receptor accessory protein 5)
- SELENOS (selenoprotein S)
- P3H4 (prolyl 3-hydroxylase family member 4 (inactive))
- KTN1 (kinectin 1)
- LMAN1 (lectin, mannose binding 1)
- CCDC47 (coiled-coil domain containing 47)
- LRPAP1 (LDL receptor related protein associated protein 1)
- MANF (mesencephalic astrocyte derived neurotrophic factor)
- GDAP2 (ganglioside induced differentiation associated protein 2)
- COPB2 (coat protein complex I subunit beta 2)
- COL1A1 (collagen type I alpha 1 chain)
- SCARA3 (scavenger receptor class A member 3)
- SEC62 (SEC62 preprotein translocation factor)
- DNAJB11 (DnaJ heat shock protein family (Hsp40) member B11)
- CLCC1 (chloride channel CLIC like 1)
- FKBP8 (FKBP prolyl isomerase 8)
- PDIA6 (protein disulfide isomerase family A member 6)
- CLPTM1 (CLPTM1 regulator of GABA type A receptor forward trafficking)
- CLPTM1L (CLPTM1 like)
- FKBP7 (FKBP prolyl isomerase 7)
- IKBIP (IKBKB interacting protein)
- MPZ (myelin protein zero)
- QPCT (glutaminyl-peptide cyclotransferase)
- ATP2A1 (ATPase sarcoplasmic/endoplasmic reticulum Ca2+ transporting 1)
- PRR11 (proline rich 11)
- ITGB1 (integrin subunit beta 1)
- TLR6 (toll like receptor 6)
- P4HB (prolyl 4-hydroxylase subunit beta)
- RCN3 (reticulocalbin 3)
